# Autosomal dominant aplasia and myelodysplasia

Organism: Homo sapiens
Source: Orphanet rare diseases and associated genes

A rare, genetic, hematologic disorder characterized by bone marrow failure which manifests with aplastic anemia and/or myelodysplasia, associated with hearing/ear abnormalities (such as deafness, labyrinthitis), inherited in an autosomal dominant manner.

Associated genes (1):
- SRP72 (signal recognition particle 72): disease-causing germline mutation(s), PMID:22541560

Identifier: ORPHA:314399
Parent terms: is a Rare constitutional aplastic anemia; is a Inherited bone marrow failure disorder with immune defect
